# Early-onset progressive neurodegeneration-blindness-ataxia-spasticity syndrome

Organism: Homo sapiens
Source: Orphanet rare diseases and associated genes

A rare, genetic, neurodegenerative disease characterized by normal early development followed by childhood onset optic atrophy with progressive vision loss and eventually blindness, followed by progressive neurological decline that typically includes cerebellar ataxia, nystagmus, dorsal column dysfunction (decreased vibration and position sense), spastic paraplegia and finally tetraparesis.

Associated genes (1):
- UCHL1 (ubiquitin C-terminal hydrolase L1): disease-causing germline mutation(s) (loss of function), PMID:23359680

Identifier: ORPHA:352654
Parent terms: is a Genetic neurodegenerative disease; is a Syndromic hereditary optic neuropathy; is a Rare neurodegenerative disease
